Disease: autosomal recessive nonsyndromic deafness 93
Species: Caenorhabditis elegans
Database: Alliance of Genome Resources disease annotations
Description: An autosomal recessive nonsyndromic deafness that has material basis in mutation in the CABP2 gene on chromosome 11q13.
Identifier: DOID:0110537
Synonyms: autosomal recessive deafness 93; AUTOSOMAL RECESSIVE NONSYNDROMIC HEARING LOSS 93; CABP2-RELATED CONDITION; CABP2-RELATED DISORDERS; DFNB93
Parent terms: is a autosomal recessive nonsyndromic deafness
Evidence codes: IEA electronic annotation

Associated genes (1):
- cal-5 (EF-hand domain-containing protein): implicated via orthology, IEA based on CABP2 (Hsa), Cabp2 (Mmu)
